Disease: multiple mitochondrial dysfunctions syndrome
Species: Homo sapiens
Database: Rat Genome Database disease ontology annotations
Description: A mitochondrial metabolism disease that is characterized by reduced function of more than one stage of energy production resulting from mitochondria impairment.
Identifier: DOID:0070330
Synonyms: fatal multiple mitochondrial dysfunctions syndrome; fatal multiple mitochondrial dysfunction syndrome; MMDS; multiple mitochondrial dysfunctions syndromes
Parent terms: is a syndrome; is a mitochondrial metabolism disease
Child terms with annotated genes: multiple mitochondrial dysfunctions syndrome 6 (1); multiple mitochondrial dysfunctions syndrome 7 (1); episodic mitochondrial myopathy with optic atrophy and reversible leukoencephalopathy (1); auditory neuropathy and optic atrophy (1); multiple mitochondrial dysfunctions syndrome 9B (2); multiple mitochondrial dysfunctions syndrome 10 (1); multiple mitochondrial dysfunctions syndrome 1 (1); multiple mitochondrial dysfunctions syndrome 2 (1); multiple mitochondrial dysfunctions syndrome 3 (1); multiple mitochondrial dysfunctions syndrome 4 (1); multiple mitochondrial dysfunctions syndrome 5 (1)
Evidence codes: EXP inferred from experiment; IAGP association of genotype and phenotype

Genes annotated directly (4):
- ISCA1 (iron-sulfur cluster assembly 1): IAGP from ClinVar PMID:25741868
- ISCA2 (iron-sulfur cluster assembly 2): EXP from CTD; IAGP from ClinVar PMID:25539947
- NFU1 (NFU1 iron-sulfur cluster scaffold): EXP from CTD
- IBA57 (iron-sulfur cluster assembly factor IBA57): EXP from CTD

Further genes annotated to more specific terms (7):
THAP1, FDXR, GCSH, FDX2, PMPCB, CIAO1, BOLA3
